# hypertrophic cardiomyopathy 26

Organism: Danio rerio
Source: Alliance of Genome Resources disease annotations
Evidence codes: IEA electronic annotation

A familial hypertrophic cardiomyopathy that has material basis in heterozygous mutation in the FLNC gene on chromosome 7q32.

Associated genes (2):
- flnca (filamin C, gamma a (actin binding protein 280)): implicated via orthology, IEA based on FLNC (Hsa)
- flncb (filamin C, gamma b (actin binding protein 280)): implicated via orthology, IEA based on FLNC (Hsa)

Identifier: DOID:0110327
Synonyms: CMH26; familial hypertrophic cardiomyopathy 26
Parent terms: is a familial hypertrophic cardiomyopathy; is a restrictive cardiomyopathy
